Relations of Homo sapiens CRYBG3 in curated interaction databases, through Pathway Commons

CRYBG3 interacts with AIFM1 (BioGRID) [PMID 34079125]; AMOT (BioGRID) [PMID 34079125]; ATG16L1 (BioGRID) [PMID 37689310]; AURKB (BioGRID) [PMID 31586073]; BAG5 (BioGRID) [PMID 32850835]; CEP43 (IntAct/BioGRID) [PMID 26638075]; CFTR (IntAct) [PMID 36012204]; DDX39A (BioGRID) [PMID 32393512]; DHFR2 (BioGRID) [PMID 34079125]; FKBP8 (BioGRID) [PMID 32877691]; FLOT1 (BioGRID) [PMID 34079125]; GOLGA1 (BioGRID) [PMID 34079125]; GSK3A (BioGRID) [PMID 33961781, 36779422]; GSK3B (IntAct/BioGRID) [PMID 29568061, 36779422]; HAX1 (BioGRID) [PMID 32877691]; HDAC1 (BioGRID) [PMID 34709266]; HSPA4 (BioGRID) [PMID 35271311]; IMPDH2 (BioGRID) [PMID 34079125]; IPO5 (BioGRID) [PMID 35271311]; KDM1A (BioGRID) [PMID 34079125, 34709266]; KIF20A (BioGRID) [PMID 31586073]; KRT18 (BioGRID) [PMID 34079125]; KRT8 (BioGRID) [PMID 34079125]; KTI12 (BioGRID) [PMID 33417976]; LAMTOR1 (BioGRID) [PMID 34079125].
CRYBG3 interacts with LCK (BioGRID) [PMID 34079125]; MFN2 (BioGRID) [PMID 32877691]; MLF1 (IntAct/BioGRID) [PMID 26186194, 28514442]; MOS (IntAct/BioGRID) [PMID 32707033]; MTCH1 (BioGRID) [PMID 32877691]; MTCH2 (BioGRID) [PMID 32877691]; NHLRC2 (BioGRID) [PMID 30397336]; NPAS1 (IntAct/BioGRID) [PMID 28514442]; NTRK1 (IntAct/BioGRID) [PMID 35384245]; NUP155 (BioGRID) [PMID 34079125]; OCIAD1 (BioGRID) [PMID 32877691]; PFN1 (BioGRID) [PMID 34079125]; PHF21A (BioGRID) [PMID 34709266]; POC1A (IntAct/BioGRID) [PMID 26638075]; PRKACA (BioGRID) [PMID 33957083, 35271311]; PRKAR2B (IntAct/BioGRID) [PMID 26186194, 28514442]; PXN (BioGRID) [PMID 34079125]; RAB11A (BioGRID) [PMID 34079125]; RAB9A (BioGRID) [PMID 34079125]; RHOT2 (BioGRID) [PMID 32877691]; RNF43 (BioGRID) [PMID 34702444]; S100A2 (BioGRID) [PMID 33961781]; SCO1 (IntAct/BioGRID) [PMID 29568061]; SFN (IntAct/BioGRID) [PMID 36931259]; SSH3 (IntAct/BioGRID) [PMID 27880917].
CRYBG3 interacts with STX6 (BioGRID) [PMID 34079125]; SYNE3 (BioGRID) [PMID 34079125]; TOMM20 (IntAct/BioGRID) [PMID 29568061]; TOMM22 (IntAct/BioGRID) [PMID 29568061]; TRIM66 (BioGRID) [PMID 31753913]; TSSK1B (IntAct/BioGRID) [PMID 26186194, 28514442, 33961781]; VCL (BioGRID) [PMID 34079125]; VIRMA (BioGRID) [PMID 29507755]; YWHAH (IntAct/BioGRID) [PMID 36931259]; ZMYND11 (IntAct) [PMID 35044719]; ZYX (BioGRID) [PMID 34079125].